Transcription factor: ZNF383 (zinc finger protein 383)
Species: Homo sapiens
Database: ChEA3 tissue library, skin
Content: genes co-expressed with the factor in samples of this tissue

Co-expressed genes (300):
CA5A, C5AR2, SAG, TSLIG3C, ZBTB8B, ZNF556, ZNF713, RP11-307A17.2, SLC35E3, ZNF793, NPFFR1, ZNF554, MORN3, AP4S1, MRPS17P1, FCAR, KIR3DX1, ZNF665, ACBD7, ZNF674, ZNF774, SSTR2, SCIMP, FAM221A, NIBAN3,
FRRS1L, ZNF382, HAMP, RASGRP3, TCF23, PTGES3L, MCF2L2, RP11-286N22.8, DACT3, MPLKIP, TMEM213, RPS6KA5, RP11-169L17.3, HCAR1, CATSPERG, SPIB, RP5-1000K24.2, TRIM73, EYS, CTC-281F24.3, PDE4C, GEMIN6, ZBTB8A, CTCFL, ADGRD2,
SLC28A2, WDR31, OLA1P3, RP11-586D19.1, PRR19, ATP1A4, KLB, PPP5D1P, ZNF766, F2RL3, ZNF844, MEFV, ZNF891, USHBP1, ABHD1, LRRC57, CTD-2521M24.4, AC073065.3, PDZD7, SCAI, LRRC74B, FAM227A, ZNF785, TMEM266, RP11-153M7.3,
SMIM31, SLC26A8, TOGARAM2, C2orf81, C2orf92, SPATA6L, CHRNA7, CTRC, IL12RB1, CRX, ZNF169, NCMAP, CEACAM22P, PLEKHD1, CFAP92, ZNF506, PKD1L2, ASB18, NMNAT1, A1BG, GTF2IRD2, CLNK, SLC11A1, MOBP, TPTE2P2,
GALR1, SLC60A2, FBXL18, CYP1A2, TERB1, NUGGC, NLRP12, KIF6, ZNF829, SLC52A1, C4orf36, AC110926.4, IYD, RP11-15G8.1, MYT1L, PDE6A, RP11-111M22.2, UNC13C, SLC25A16, CNKSR3, CHST6, HINFP, BCL2L15, SYT5, SPIRE2,
NKAP, BEND2, TMC2, CHST12, PSPN, CDKL5, RP11-44F14.1, P2RX5-TAX1BP3, CCDC198, CDC20B, GLIPR1L2, FFAR4, TMEM236, IZUMO2, AKAP5, GPR82, METTL2B, ZBTB25, USP8, TLCD2, AC016712.1, COL28A1, ZNF726, RNF125, CATSPERB,
AC156455.2, MTFMT, OR51E2, ZNF101, KCNG4, SLC36A2, RP11-1016B18.1, ZKSCAN3, PCDHA4, KCNA7, TMEM192, CRYBB2P1, PTCHD1, CAPS, CCDC30, SCN3B, RHBG, ST18, GSG1, ZNF19, ADH4, SLC27A5, TMEM105, LY9, DHODH,
RPLP0P2, BCL2L14, OLA1P2, SCAND2P, ACSM2B, RP11-583F2.1, LINC02898, LRTOMT, YWHAQP5, SLC13A5, CFAP74, STMND1, SLC19A3, HMGB1P8, XKR9, SPN, CLN3, SLC14A2, ZDHHC24, MGAT4C, GFI1B, ART4, SPACA6, LAIR1, RP11-58E21.1,
RP4-701O16.5, ZFP14, EML6, CFAP97D1, CTB-134H23.3, FFAR2, ZNF843, ZNF8, ZNF26, YAF2, EFCAB3, FAM9C, EFCAB12, NEK5, ORAI2, KCNK3, AP006285.1, AP006285.2, BCAS4, HYPK, L2HGDH, DGKB, ZNF431, SFXN2, NPAP1,
PABIR3, SRARP, ZNF791, HTRA4, WNT9B, LDHAL6CP, HDIP1, CABP4, C5AR1, RIMS2, ZNF154, KLRD1, SV2C, RNF115, SPMIP5, RP11-153I24.5, RBM22P2, EFCAB11, RP11-77H9.1, SULT2A1, RP11-346I3.2, MAPT, TMEM145, LINC02210, RP11-270M14.1,
CIBAR1P2, ZIM3, ADAM29, YIPF4, CMB9-22P13.1, DIRAS2, PTGR2, PSMG4, GYG2P1, ANKRD62, DRAXIN, SVOP, ZNF345, LGSN, PGM5P2, ZC3H8, MYH7B, RNFT2, OPRD1, SERPINA10, RSPH3, SLC47A1, ZC3H12D, TTC16, RGR,
MSANTD1, C8orf34, CDH7, SIGLEC10, ASB3, BNIP3P28, ZNF716, PDCD6IPP2, BTNL9, ZNF557, ADAMTSL3, C4BPB, UPB1, TMEM116, GRM6, ABHD18, RP11-124D2.7, ELOCP33, LYRM7, ZNF396, GP2, LILRA6, XKR4, IZUMO1, AGXT
